# DAPK1

Organism: Homo sapiens
Source: Harmonizome dataset Kinase Library Serine Threonine Kinome Atlas
Set type: kinase
Association: substrate-kinase associations from high-thorughput phosphoproteomics data
Measurement: protein phosphorylation by PSPA

death-associated protein kinase 1. Death-associated protein kinase 1 is a positive mediator of gamma-interferon induced programmed cell death. DAPK1 encodes a structurally unique 160-kD calmodulin dependent serine-threonine kinase that carries 8 ankyrin repeats and 2 putative P-loop consensus sites. It is a tumor suppressor candidate. Alternative splicing results in multiple transcript variants. [provided by RefSeq, Dec 2013] (NCBI Entrez Gene Database, 1612)

Genes (100):
DPYSL2, SNX3, MATR3, MICALL1, IER2, HUWE1, KIAA1671, DDX41, EMSY, TOR4A, SACK1G, WNK1, RBM5, SCAF1, CHD2, CDKN1B, CDKN1A, ZNF691, BRCA1, CAAP1, CIT, ATF7, WRNIP1, PDE3A, TERF2IP,
MYO3A, THOC5, TEX2, SETX, PBRM1, PRPF38B, RPS6, APOBEC3B, PIP5K1C, CTDSPL2, PI4KB, SASH1, PLPP7, ESR1, RACGAP1, BAHD1, TRPS1, SRSF2, PIGX, ATR, HSP90AB1, DEPDC5, RPL15, ESR2, SLC8B1,
LYAR, MIDEAS, POLR3C, PRKD1, PRKD3, HBP1, ULK2, MAP3K11, RARG, SYN1, GABRB3, NRIP1, DSP, CHKB, SORBS2, MARK4, MARK1, MARK3, NHSL3, PABIR2, PYGO2, AICDA, CDCA2, FAM135A, MALT1,
GTSE1, KCTD8, SETD1A, EI24, SLX9, SNX12, PPIP5K2, ZFC3H1, NELFA, ZFR, MAST2, PPP1R12A, GRWD1, ZNF318, CDR2L, KCNK2, JMJD6, MEPCE, KIF4A, SUN2, ZNF212, ATL2, NHS, DGAT1, NUMA1
